Organism: Homo sapiens
Source: Harmonizome dataset MW Enzyme Metabolite Associations
Set type: metabolite
Association: protein-metabolite associations from low-throughput or high-throughput metabolomics studies
Measurement: association by data aggregation

Genes (46):
- AADAT (aminoadipate aminotransferase)
- AASS (aminoadipate-semialdehyde synthase)
- ABAT (4-aminobutyrate aminotransferase)
- AGXT (alanine--glyoxylate aminotransferase)
- AGXT2 (alanine--glyoxylate aminotransferase 2)
- ALDH4A1 (aldehyde dehydrogenase 4 family member A1)
- ASNS (asparagine synthetase (glutamine-hydrolyzing))
- BCAT1 (branched chain amino acid transaminase 1)
- BCAT2 (branched chain amino acid transaminase 2)
- CAD (carbamoyl-phosphate synthetase 2, aspartate transcarbamylase, and dihydroorotase)
- CTPS1 (CTP synthase 1)
- CTPS2 (CTP synthase 2)
- DPAGT1 (dolichyl-phosphate N-acetylglucosaminephosphotransferase 1)
- EARS2 (glutamyl-tRNA synthetase 2, mitochondrial)
- EPRS1 (glutamyl-prolyl-tRNA synthetase 1)
- FPGS (folylpolyglutamate synthase)
- FTCD (formimidoyltransferase cyclodeaminase)
- GAD1 (glutamate decarboxylase 1)
- GAD2 (glutamate decarboxylase 2)
- GCLC (glutamate-cysteine ligase catalytic subunit)
- GCLM (glutamate-cysteine ligase modifier subunit)
- GFPT1 (glutamine--fructose-6-phosphate transaminase 1)
- GFPT2 (glutamine--fructose-6-phosphate transaminase 2)
- GGH (gamma-glutamyl hydrolase)
- GGT1 (gamma-glutamyltransferase 1)
- GGT5 (gamma-glutamyltransferase 5)
- GGT6 (gamma-glutamyltransferase 6)
- GGT7 (gamma-glutamyltransferase 7)
- GLS (glutaminase)
- GLS2 (glutaminase 2)
- GLUD1 (glutamate dehydrogenase 1)
- GLUL (glutamate-ammonia ligase)
- GMPS (guanosine monophosphate synthase)
- GOT1 (glutamic-oxaloacetic transaminase 1)
- GOT2 (glutamic-oxaloacetic transaminase 2)
- GPT2 (glutamic--pyruvic transaminase 2)
- KYAT1 (kynurenine aminotransferase 1)
- KYAT3 (kynurenine aminotransferase 3)
- NADSYN1 (NAD synthetase 1)
- NAGS (N-acetylglutamate synthase)
- OAT (ornithine aminotransferase)
- OPLAH (5-oxoprolinase, ATP-hydrolysing)
- PFAS (phosphoribosylformylglycinamidine synthase)
- PPAT (phosphoribosyl pyrophosphate amidotransferase)
- PSAT1 (phosphoserine aminotransferase 1)
- TAT (tyrosine aminotransferase)

Set: Glutamic acid
Link: https://www.kegg.jp/entry/C00025
